# genitalia development (GO:0048806)

Organism: Caenorhabditis elegans
Source: WormEnrichr library GO Biological Process GeneRIF
Set type: genes linked to the term through PubMed papers that mention both

Genes (75):
nos-1, aak-2, glb-12, ubr-5, mom-2, daf-16, vrk-1, spd-1, unc-119, lin-12, lin-15B, lin-1, fib-1, gsp-2, pax-3, lin-3, lin-39, cnnm-3, lin-41, alg-1, hlh-2, alg-2, xnd-1, klp-16, mrg-1,
glp-1, vpr-1, glh-1, cps-6, bec-1, ccm-3, dnc-1, let-7, elli-1, cpb-3, dpff-1, ncl-1, cnnm-1, oma-1, klp-15, gld-1, daf-18, smn-1, alg-5, pash-1, sur-2, gck-1, daf-12, klp-18, cacn-1,
met-2, din-1, plst-1, dhc-1, rab-11.1, set-17, puf-8, oma-2, nos-2, kin-18, mpk-1, gsk-3, cdk-8, let-653, pgl-1, csr-1, cdc-25.3, mel-28, irg-7, dpl-1, acs-4, par-4, ist-1, ife-1, rei-1
